Organism: Homo sapiens
Source: miEAA, miRWalk Pathways mature

microRNAs (6):
hsa-let-7b-5p, hsa-let-7e-5p, hsa-miR-30a-5p, hsa-miR-34a-5p, hsa-miR-92b-3p, hsa-miR-940

microRNA set: P02768 Proline biosynthesis
